# gga-miR-1453

Organism: Gallus gallus
Source: miRDB v6.0
Method: targets predicted by MirTarget, scored from 50 to 100; a score above 80 is most likely real

Predicted targets, score 80 to 90 (71):
- ADPRH (ADP-ribosylarginine hydrolase)
- ARB2A (ARB2 cotranscriptional regulator A)
- ARMC6 (armadillo repeat containing 6)
- ASH1L (ASH1 like histone lysine methyltransferase)
- ATG16L2 (autophagy related 16 like 2)
- ATP6V1E1 (ATPase H+ transporting V1 subunit E1)
- BACE1 (beta-secretase 1)
- BPTF (bromodomain PHD finger transcription factor)
- C3orf18 (C3orf18 homolog)
- CDK18 (cyclin dependent kinase 18)
- CHMP7 (charged multivesicular body protein 7)
- CLIP2 (CAP-GLY domain containing linker protein 2)
- CNNM2 (cyclin and CBS domain divalent metal cation transport mediator 2)
- CPEB2 (cytoplasmic polyadenylation element binding protein 2)
- CPLX2 (complexin 2)
- CRTC1 (CREB regulated transcription coactivator 1)
- CUZD1 (CUB and zona pellucida like domains 1)
- CYP2AC1 (cytochrome P450, family 2, subfamily AC, polypeptide 1)
- DAB2IP (DAB2 interacting protein)
- DAGLA (diacylglycerol lipase alpha)
- DCPS (decapping enzyme, scavenger)
- ENHO (energy homeostasis associated)
- FAM155B (family with sequence similarity 155 member B)
- FBXO41 (F-box protein 41)
- FLOT2 (flotillin 2)
- FNDC3A (fibronectin type III domain containing 3A)
- FRYL (FRY like transcription coactivator)
- GABRA3 (gamma-aminobutyric acid type A receptor alpha3 subunit)
- GLMP (glycosylated lysosomal membrane protein)
- GPD2 (glycerol-3-phosphate dehydrogenase 2)
- GPT2 (glutamic--pyruvic transaminase 2)
- GRAMD4 (GRAM domain containing 4)
- GUCY1A2 (guanylate cyclase 1 soluble subunit alpha 2)
- HHAT (hedgehog acyltransferase)
- INTS6L (integrator complex subunit 6 like)
- KANSL3 (KAT8 regulatory NSL complex subunit 3)
- KIF1A (kinesin family member 1A)
- KLHL18 (kelch like family member 18)
- LOC420107 (paramyosin-like)
- LOC693265 (CMD-4)
- LPO (lactoperoxidase)
- LSP1P1 (lymphocyte-specific protein 1 pseudogene 1)
- MGAT4B (alpha-1,3-mannosyl-glycoprotein 4-beta-N-acetylglucosaminyltransferase B)
- NAGPA (N-acetylglucosamine-1-phosphodiester alpha-N-acetylglucosaminidase)
- NEBL (nebulette)
- NOS1 (nitric oxide synthase 1)
- NUP153 (nucleoporin 153)
- P2RX7 (purinergic receptor P2X 7)
- PACSIN1 (protein kinase C and casein kinase substrate in neurons 1)
- PDCD1LG2 (programmed cell death 1 ligand 2)
- PIK3R1 (phosphoinositide-3-kinase regulatory subunit 1)
- PIK3R2 (phosphoinositide-3-kinase regulatory subunit 2)
- PLEKHA8 (pleckstrin homology domain containing A8)
- POLR2H (RNA polymerase II subunit H)
- PPP2R3C (protein phosphatase 2 regulatory subunit B''gamma)
- PSMC3 (proteasome 26S subunit, ATPase 3)
- RANBP10 (RAN binding protein 10)
- SCG3 (secretogranin III)
- SLC15A1 (solute carrier family 15 member 1)
- SOHO1 (sensory organ homeobox)
- STEAP2 (STEAP2 metalloreductase)
- TANC2 (tetratricopeptide repeat, ankyrin repeat and coiled-coil containing 2)
- TAOK1 (TAO kinase 1)
- TBC1D24 (TBC1 domain family member 24)
- TMCO4 (transmembrane and coiled-coil domains 4)
- TWF2 (twinfilin actin binding protein 2)
- UBE2H (ubiquitin conjugating enzyme E2 H)
- WASF3L (WASP family member 3 like)
- WBSCR17 (Williams-Beuren syndrome chromosome region 17)
- YOD1 (YOD1 deubiquitinase)
- ZBTB47 (zinc finger and BTB domain containing 47)

Predicted targets, score 90 to 100 (30):
- ABHD2 (abhydrolase domain containing 2)
- ALPK3 (alpha kinase 3)
- AMER1 (APC membrane recruitment protein 1)
- AREL1 (apoptosis resistant E3 ubiquitin protein ligase 1)
- ARL8A (ADP ribosylation factor like GTPase 8A)
- CIT (citron rho-interacting serine/threonine kinase)
- CLASP1 (cytoplasmic linker associated protein 1)
- CNOT2 (CCR4-NOT transcription complex subunit 2)
- CXCRL (C-X-C motif chemokine receptor-like)
- DMAP1 (DNA methyltransferase 1 associated protein 1)
- FOXO3 (forkhead box O3)
- GSPT2 (G1 to S phase transition 2)
- HUNK (hormonally up-regulated Neu-associated kinase)
- IGDCC3 (immunoglobulin superfamily DCC subclass member 3)
- INSYN2A (inhibitory synaptic factor 2A)
- KIF21B (kinesin family member 21B)
- KIF3C (kinesin family member 3C)
- L2HGDH (L-2-hydroxyglutarate dehydrogenase)
- LHX8 (LIM homeobox 8)
- NECAP2 (NECAP endocytosis associated 2)
- NOL4L (nucleolar protein 4 like)
- NPHP4 (nephrocystin 4)
- RAD51B (RAD51 paralog B)
- RBBP8NL (RBBP8 N-terminal like)
- RGS5 (regulator of G-protein signaling 5)
- RIMS4 (regulating synaptic membrane exocytosis 4)
- RNF216 (ring finger protein 216)
- SERTAD2 (SERTA domain containing 2)
- TMEM106B (transmembrane protein 106B)
- TRPC5 (transient receptor potential cation channel subfamily C member 5)

Transcript models since retired from RefSeq, score 80 or more (69):
- XM_015290011
- XM_015275611
- XM_015292778
- NM_001031607
- XM_015290008
- XM_015287683
- XM_015285500
- XM_015285960
- XM_015275605
- XM_004941208
- XM_015290007
- XM_015280730
- XM_015277945
- XM_015299788
- XM_015280731
- XM_015275608
- XM_015281092
- XM_015290017
- XM_004938345
- XM_015285501
- XM_015287669
- XM_015294726
- XM_015278535
- XM_015290022
- XM_015285954
- XM_015291057
- XM_015290013
- XM_004949600
- XM_015295596
- XM_015294744
- XM_015278045
- XM_004947726
- XM_015299720
- XM_015290015
- XM_015297072
- XM_015286135
- XM_015299381
- XM_015285953
- XM_015299379
- XM_015290009
- XM_004947093
- XM_015290016
- XM_015280708
- XM_015297033
- XM_015290018
- XM_015294745
- XM_015281968
- XM_425086
- XM_015294874
- XM_015285499
- XM_015293930
- XM_015290012
- XM_015285961
- XM_417632
- XM_015281090
- XM_015285951
- XM_015290014
- XM_015290021
- XM_015298125
- XM_004940780
- XM_015285955
- XM_015285948
- XM_015277937
- XM_004941481
- XM_015297059
- XM_004937311
- XM_015295958
- XM_015285956
- XM_004947485
